Organism: Danio rerio
Source: FishEnrichr library GO Biological Process GeneRIF Predicted zscore
Set type: genes predicted for the term from their co-expression with genes already linked to it

Genes (120):
- smad5 (SMAD family member 5)
- dvl2 (dishevelled segment polarity protein 2)
- gdf3 (growth differentiation factor 3)
- sass6 (SAS-6 centriolar assembly protein)
- epb41l5 (erythrocyte membrane protein band 4.1 like 5)
- ruvbl2 (RuvB-like AAA ATPase 2)
- prmt6 (protein arginine methyltransferase 6)
- cenpw (centromere protein W)
- vox (ventral homeobox)
- snu13b (SNU13 homolog, small nuclear ribonucleoprotein b (U4/U6.U5))
- stm (starmaker)
- lft1 (lefty1)
- nanog (nanog homeobox)
- utp25 (UTP25 small subunit processor component)
- ddx27 (DEAD-box helicase 27)
- pias4a (protein inhibitor of activated STAT, 4a)
- sox3 (SRY-box transcription factor 3)
- hcfc1a (host cell factor C1a)
- bmp7a (bone morphogenetic protein 7a)
- cdc25b (cell division cycle 25B)
- ror2 (receptor tyrosine kinase-like orphan receptor 2)
- cxcr4a (C-X-C motif chemokine receptor 4a)
- brd2a (bromodomain containing 2a)
- ncaph (non-SMC condensin I complex, subunit H)
- uhrf1 (ubiquitin-like with PHD and ring finger domains 1)
- slc43a1a (solute carrier family 43 member 1a)
- ctnna1 (catenin alpha 1)
- ccnd1 (cyclin D1)
- slc16a1b (solute carrier family 16 member 1b)
- tnpo2a (transportin 2a)
- gsc (goosecoid)
- asz1 (ankyrin repeat, SAM and basic leucine zipper domain containing 1)
- rad21a (RAD21 cohesin complex component a)
- has2 (hyaluronan synthase 2)
- plrg1 (pleiotropic regulator 1)
- acvr1l (activin A receptor, type 1 like)
- smo (smoothened, frizzled class receptor)
- elavl2 (ELAV like RNA binding protein 2)
- aurka (aurora kinase A)
- sae1 (SUMO1 activating enzyme subunit 1)
- ezh2 (enhancer of zeste 2 polycomb repressive complex 2 subunit)
- cfdp1 (chromatin remodeling protein CFDP1)
- asb11 (ankyrin repeat and SOCS box containing 11)
- sox19a (SRY-box transcription factor 19a)
- hdac1 (histone deacetylase 1)
- porcnl (porcupine O-acyltransferase like)
- gna13b (G protein subunit alpha 13b)
- apela (apelin receptor early endogenous ligand)
- sall4 (spalt-like transcription factor 4)
- sox11b (SRY-box transcription factor 11b)
- nipblb (NIPBL cohesin loading factor b)
- kif5ba (kinesin family member 5B, a)
- prpf8 (pre-mRNA processing factor 8)
- ncapd2 (non-SMC condensin I complex, subunit D2)
- znf574 (zinc finger protein 574)
- fbl (fibrillarin rRNA 2'-O-methyltransferase)
- ddx39ab (DExD-box helicase 39Ab)
- esco2 (establishment of sister chromatid cohesion N-acetyltransferase 2)
- elavl1a (ELAV like RNA binding protein 1a)
- cdh1 (cadherin 1, type 1, E-cadherin (epithelial))
- anln (anillin, actin binding protein)
- pip5k1aa (phosphatidylinositol-4-phosphate 5-kinase, type I, alpha, a)
- pcna (proliferating cell nuclear antigen)
- wee1 (WEE1 G2 checkpoint kinase)
- cdt1 (chromatin licensing and DNA replication factor 1)
- pak4 (p21 protein (Cdc42/Rac)-activated kinase 4)
- ttk (ttk protein kinase)
- eif4ebp3l (eukaryotic translation initiation factor 4E binding protein 3, like)
- sp5l (Sp5 transcription factor-like)
- snai1a (snail family zinc finger 1a)
- prim1 (DNA primase subunit 1)
- id1 (inhibitor of DNA binding 1, HLH protein)
- snw1 (SNW domain containing 1)
- metap2b (methionyl aminopeptidase 2b)
- piwil2 (piwi-like RNA-mediated gene silencing 2)
- nusap1 (nucleolar and spindle associated protein 1)
- vangl2 (VANGL planar cell polarity protein 2)
- cdk2 (cyclin dependent kinase 2)
- rac1a (Rac family small GTPase 1a)
- lbr (lamin B receptor)
- smarca4a (SWI/SNF related BAF chromatin remodeling complex subunit ATPase 4a)
- actl6a (actin like 6A)
- desi2 (desumoylating isopeptidase 2)
- tdgf1 (teratocarcinoma-derived growth factor 1)
- tbx16 (T-box transcription factor 16)
- mapk14a (mitogen-activated protein kinase 14a)
- vrtn (vertebrae development associated)
- her7 (hairy and enhancer of split related-7)
- chd8 (chromodomain helicase DNA binding protein 8)
- med24 (mediator complex subunit 24)
- fgfr1a (fibroblast growth factor receptor 1a)
- ccne1 (cyclin E1)
- irag2 (inositol 1,4,5-triphosphate receptor associated 2)
- nucleolin (nucleolin multifunctional protein)
- foxi1 (forkhead box i1)
- pou5f3 (POU domain, class 5, transcription factor 3)
- rap1aa (RAP1A, member of RAS oncogene family a)
- etv4 (ETS variant transcription factor 4)
- unga (uracil DNA glycosylase a)
- akap12b (A-kinase anchoring protein 12b)
- her5 (hairy-related 5)
- ssrp1a (structure specific recognition protein 1a)
- vgll4l (vestigial like 4 like)
- dtl (denticleless E3 ubiquitin protein ligase adapter)
- avd (avidin)
- etv5b (ETS variant transcription factor 5b)
- dkc1 (dyskerin pseudouridine synthase 1)
- nolc1 (nucleolar and coiled-body phosphoprotein 1)
- ctcf (CCCTC-binding factor (zinc finger protein))
- chd7 (chromodomain helicase DNA binding protein 7)
- tp53 (tumor protein p53)
- cdk9 (cyclin dependent kinase 9)
- aspm (assembly factor for spindle microtubules)
- racgap1 (Rac GTPase activating protein 1)
- gspt1l (G1 to S phase transition 1, like)
- foxh1 (forkhead box H1)
- mych (myelocytomatosis oncogene homolog)
- rarab (retinoic acid receptor, alpha b)
- tor1 (torsin family 1)
- cnot8 (CCR4-NOT transcription complex, subunit 8)

Gene set: nuclear-transcribed mRNA catabolic process, nonsense-mediated decay (GO:0000184)
